Disease: Nerve Injuries
Species: Homo sapiens
Database: Rat Genome Database disease ontology annotations
Description: Dysfunction of a nerve causally related to a traumatic injury.
Identifier: DOID:9003740
Synonyms: nerve injury
Parent terms: is a nervous system disease; is a Wounds and Injuries
Child terms with annotated genes: Peripheral Nerve Injuries (43)
Evidence codes: ISO sequence orthology

Genes annotated directly (5):
- NEFH (neurofilament heavy chain): treatment, ISO PMID:24269493
- PTPRZ1 (protein tyrosine phosphatase receptor type Z1): ISO PMID:9748513
- CACNB2 (calcium voltage-gated channel auxiliary subunit beta 2): ISO PMID:22187436
- BDNF (brain derived neurotrophic factor): ISO PMID:19848245; ISO PMID:23190308
- CACNB3 (calcium voltage-gated channel auxiliary subunit beta 3): ISO PMID:22187436

Further genes annotated to more specific terms (42):
- L1CAM (L1 cell adhesion molecule)
- REG3A (regenerating family member 3 alpha)
- MIR96 (microRNA 96)
- APOE (apolipoprotein E)
- PTGS1 (prostaglandin-endoperoxide synthase 1)
- HTR7 (5-hydroxytryptamine receptor 7)
- P2RX4 (purinergic receptor P2X 4)
- NTS (neurotensin)
- RUNX2 (RUNX family transcription factor 2)
- IL6 (interleukin 6)
- ERBB2 (erb-b2 receptor tyrosine kinase 2)
- IRF5 (interferon regulatory factor 5)
- CCL2 (C-C motif chemokine ligand 2)
- DAG1 (dystroglycan 1)
- CHL1 (cell adhesion molecule L1 like)
- APOA4 (apolipoprotein A4)
- TNF (tumor necrosis factor)
- GH1 (growth hormone 1)
- SERPINF1 (serpin family F member 1)
- EPHB2 (EPH receptor B2)
- NOG (noggin)
- PTGS2 (prostaglandin-endoperoxide synthase 2)
- AGER (advanced glycosylation end-product specific receptor)
- MMP3 (matrix metallopeptidase 3)
- SHH (sonic hedgehog signaling molecule)
- MMP7 (matrix metallopeptidase 7)
- NGF (nerve growth factor)
- CAPN2 (calpain 2)
- TRPA1 (transient receptor potential cation channel subfamily A member 1)
- ANK3 (ankyrin 3)
- CBL (Cbl proto-oncogene)
- NGFR (nerve growth factor receptor)
- IL1B (interleukin 1 beta)
- CHRNA5 (cholinergic receptor nicotinic alpha 5 subunit)
- HSPA5 (heat shock protein family A (Hsp70) member 5)
- PLAU (plasminogen activator, urokinase)
- IL18 (interleukin 18)
- CBLB (Cbl proto-oncogene B)
- IL6R (interleukin 6 receptor)
- HHIP (hedgehog interacting protein)
- KCNB1 (potassium voltage-gated channel subfamily B member 1)
- PROCR (protein C receptor)
